Compound: PHCCC
Species: Homo sapiens
Database: Probes & Drugs

Targets (5):
- ALDH1A1 (aldehyde dehydrogenase 1 family member A1): biochemical pActivity 4.4
- GRM1 (glutamate metabotropic receptor 1): allosteric modulator; cellular pActivity 5.52
- GRM4 (glutamate metabotropic receptor 4): allosteric modulator; biochemical pActivity 4.5
- GRM5 (glutamate metabotropic receptor 5): neutral; biochemical pActivity 5.63
- GRM6 (glutamate metabotropic receptor 6): allosteric modulator; biochemical pActivity 4.8
